# endocrine pancreas

Organism: Homo sapiens
Source: TISSUES (Jensen lab), knowledge channel; confidence from 1 to 5
Aspect: BrendaTissueOBO

That part of the pancreas that acts as an endocrine gland, consisting of the islets of Langerhans, which secrete insulin, glucagon, somatostatin, and sometimes pancreatic polypeptide directly into the bloodstream.

Genes annotated directly: confidence 4, UniProtKB-RC (24):
IGF2BP2 PDX1 SPTLC2 VAPA ABCC8 SCGN NEK7 SOX13 ISL1 ICA1 GAD1 GLP1R NKX6-1 ABAT HTATIP2 ECI2 PTPRN PLA2G6 C5orf63 LOC440335 CACNA1D PFKP MAZ GAD2

Identifier: BTO:0000650
Parent terms: part of pancreas
Child terms with annotated genes: pancreatic islet (24)
